# regulation of CAMKK-AMPK signaling cascade

Organism: Dictyostelium discoideum
Source: Gene Ontology annotations
Aspect: biological process
Evidence codes: IBA biological aspect of ancestor

Any process that modulates the frequency, rate or extent of CAMKK-AMPK signaling cascade.

Genes annotated directly (1):
- hd (Huntingtin family protein): involved in, IBA

Identifier: GO:1905289
Parent terms: is a regulation of calcium-mediated signaling
Regulates: regulates CAMKK-AMPK signaling cascade
